GO term: butanediol biosynthetic process
Species: Saccharomyces cerevisiae S288C
Database: Gene Ontology annotations
Description: The chemical reactions and pathways resulting in the formation of butanediol; the biologically relevant isomer is 2,3-butanediol.
Identifier: GO:0034079
Synonyms: butanediol anabolism; butanediol biosynthesis; butanediol fermentation; butanediol formation; butanediol synthesis; butylene glycol biosynthesis
Parent terms: is a pyruvate fermentation; is a butanediol metabolic process; is a glycol biosynthetic process; is a secondary alcohol biosynthetic process
Aspect: biological process
Evidence codes: IBA biological aspect of ancestor; IMP mutant phenotype; RCA reviewed computational analysis

Genes annotated directly (2):
- BDH1 ((R,R)-butanediol dehydrogenase): involved in, IMP PMID:19966022; IBA; RCA
- BDH2 (putative dehydrogenase BDH2): involved in, IBA
